beta3-adrenergic receptor activity
Bos taurus, Gene Ontology annotations

Combining with epinephrine or norepinephrine to initiate a change in cell activity via activation of a G protein, with pharmacological characteristics of beta3-adrenergic receptors.

Identifier: GO:0015052
Synonyms: beta3 adrenoceptor
Parent terms: is a beta-adrenergic receptor activity
Aspect: molecular function
Evidence codes: IBA biological aspect of ancestor

Genes annotated directly (1):
- ADRB3 (adrenoceptor beta 3): enables, IBA
